Organism: Homo sapiens
Source: Harmonizome dataset GO Biological Process Annotations 2023
Set type: biological process
Association: gene-biological process associations from curated gene annotations
Measurement: association by literature curation

Genes (26):
- ABI2 (abl interactor 2)
- ABI3 (ABI family member 3)
- ARHGAP22 (Rho GTPase activating protein 22)
- ARHGAP44 (Rho GTPase activating protein 44)
- CDK5 (cyclin dependent kinase 5)
- CDK5R1 (cyclin dependent kinase 5 regulatory subunit 1)
- CDKL5 (cyclin dependent kinase like 5)
- CFL1 (cofilin 1)
- EPHA4 (EPH receptor A4)
- FCGR2B (Fc gamma receptor IIb)
- HOMER1 (homer scaffold protein 1)
- IL1RAPL1 (interleukin 1 receptor accessory protein like 1)
- KIF1A (kinesin family member 1A)
- LRRK2 (leucine rich repeat kinase 2)
- LZTS3 (leucine zipper tumor suppressor family member 3)
- NOL3 (nucleolar protein 3)
- PDLIM5 (PDZ and LIM domain 5)
- PPFIA2 (PPFI scaffold protein A2)
- SHANK3 (SH3 and multiple ankyrin repeat domains 3)
- SIPA1L1 (signal induced proliferation associated 1 like 1)
- SRCIN1 (SRC kinase signaling inhibitor 1)
- TANC1 (tetratricopeptide repeat, ankyrin repeat and coiled-coil containing 1)
- TANC2 (tetratricopeptide repeat, ankyrin repeat and coiled-coil containing 2)
- VPS35 (VPS35 retromer complex component)
- WNT5A (Wnt family member 5A)
- ZDHHC15 (zDHHC palmitoyltransferase 15)

Gene list: regulation of postsynapse organization
Link: http://amigo.geneontology.org/amigo/term/GO_0099175
